RNA transport
Caenorhabditis elegans, Gene Ontology annotations

The directed movement of RNA, ribonucleic acids, into, out of or within a cell, or between cells, by means of some agent such as a transporter or pore.

Identifier: GO:0050658
Parent terms: is a nucleic acid transport; is a establishment of RNA localization
Child terms with annotated genes: RNA import into nucleus (2); RNA export from nucleus (41); dsRNA transport (1); RNA import into mitochondrion (3); mRNA transport (33); rRNA transport (1); snRNA transport (2); tRNA transport (4)
Aspect: biological process
Evidence codes: IBA biological aspect of ancestor; IDA direct assay; IEA electronic annotation; IMP mutant phenotype

Genes annotated directly (3):
- sid-2 (Systemic RNA interference defective protein 2): involved in, IMP PMID:17563372; IDA PMID:22902558
- sid-5 (Systemic RNA interference defective protein 5): involved in, IDA PMID:22981770; IEA
- Y43F8C.11 (G_PROTEIN_RECEP_F1_2 domain-containing protein): involved in, IEA

Genes annotated directly: involved in, IBA (4):
C08A9.3, C30E1.4, chup-1, sid-1

Further genes annotated to more specific terms (47):
- rae-1 (mRNA export factor rae-1)
- npp-2 (Nuclear pore complex protein Nup85)
- npp-21 (TPR_MLP1_2 domain-containing protein)
- npp-10 (Nuclear pore complex protein Nup98)
- nxf-2 (Nuclear RNA export factor 2)
- nrde-3 (Nuclear RNAi defective-3 protein)
- F13B12.1 (IWS1-like protein)
- T16G12.6 (Exportin-T)
- ncbp-1 (Nuclear cap-binding protein subunit 1)
- mrpl-18 (Large ribosomal subunit protein uL18m)
- thoc-3 (WD_REPEATS_REGION domain-containing protein)
- pgl-1 (Guanyl-specific ribonuclease pgl-1)
- C27F2.10 (PCI domain-containing protein 2 homolog)
- thoc-7 (THO complex subunit 7 homolog)
- npp-7 (RanBP2-type domain-containing protein)
- npp-15 (Nuclear pore complex protein 15)
- Y53G8AR.6 (SAP domain-containing protein)
- npp-13 (Nuclear pore protein)
- T01C3.2 (Transcription and mRNA export factor ENY2)
- aly-2 (Chromatin target of PRMT1 protein C-terminal domain-containing protein)
- nxt-1 (NTF2-related export protein)
- npp-11 (Nsp1_C domain-containing protein)
- npp-8 (Nucleoporin Nup133/Nup155-like C-terminal domain-containing protein;Nucleoporin Nup133/Nup155-like N-terminal domain-containing protein;Nucleoporin_N domain-containing protein)
- xpo-3 (Exportin-T)
- cdl-1 (Histone RNA hairpin-binding protein)
- tag-115 (SAC3/GANP/THP3 conserved domain-containing protein)
- aly-3 (Chromatin target of PRMT1 protein C-terminal domain-containing protein)
- F23F1.5 (Snurportin-1)
- thoc-5 (THO complex subunit 5)
- Y71H2B.2 (Phosphorylated adapter RNA export protein)
- C02B10.4 (RRM domain-containing protein)
- nxf-1 (Nuclear RNA export factor 1)
- hel-1 (Spliceosome RNA helicase DDX39B homolog)
- dss-1 (putative 26S proteasome complex subunit dss-1)
- npp-6 (NUP160 middle TPR domain-containing protein)
- npp-4 (Nucleoporin p58/p45)
- ddx-19 (RNA helicase)
- F32B4.2 (Peroxisome biogenesis protein 3-2-like)
- npp-14 (Nuclear pore complex protein 14)
- mcm-3AP (PCI domain-containing protein)
- aly-1 (Chromatin target of PRMT1 protein C-terminal domain-containing protein)
- thoc-1 (Death domain-containing protein)
- npp-5 (Nuclear pore complex protein 5)
- ran-1 (GTP-binding nuclear protein ran-1)
- thoc-2 (THO complex subunit 2)
- ncbp-2 (Nuclear cap-binding protein subunit 2)
- tomm-20 (Mitochondrial import receptor subunit TOM20 homolog)
